Organism: Homo sapiens
Source: Enrichr library GO Biological Process 2026
Set type: genes annotated to a Gene Ontology biological process
Resource: http://www.geneontology.org/

Genes (42):
PEG10 POM121 RAE1 FXR2 FXR1 TGFBR2 TST POM121C HNRNPA2B1 YBX1 SIDT2 XPO5 QKI RTRAF RBFOX1 KIF5C NUP214 KPNB1 NUP188 NXF2 ZFP36 POM121L2 ALYREF TPR HNRNPA1
DDX39B SIDT1 SNUPN ARC CKAP5 NUP155 SLBP RBM33 ZFP36L1 ATXN2 NUP153 DDX39A FMR1 NUP98 NUP62 NPAP1 RFTN1

Set: RNA Transport (GO:0050658)
